Disease: autonomic nervous system disease
Species: Danio rerio
Database: Alliance of Genome Resources disease annotations
Description: A peripheral nervous system disease that is located in the autonomic nervous system.
Identifier: DOID:11465
Synonyms: ANS (autonomic nervous system) diseases; ANS Disease; ANS diseases; Autonomic Central Nervous System Diseases; Autonomic Disease; Autonomic Diseases
Parent terms: is a peripheral nervous system disease
Child terms with annotated genes: congenital central hypoventilation syndrome (8); autonomic neuropathy (1); Primary Dysautonomias (29)
Evidence codes: IEA electronic annotation

Associated genes (3):
- gip (gastric inhibitory polypeptide): marker via orthology, IEA based on GIP (Hsa)
- nfasca (neurofascin homolog (chicken) a): implicated via orthology, IEA based on NFASC (Hsa)
- nfascb (neurofascin homolog (chicken) b): implicated via orthology, IEA based on NFASC (Hsa)

Further genes annotated to more specific terms (38):
phox2ba, elp1, atxn2, lbx1b, coq2, ambra1b, slc6a6a, igf2a, elp3, pde10a, vac14, nup62l, phox2bb, tbp, atxn1b, slc6a6b, lbx1a, tbpl2, myo1hb, dbh, slc1a1, myo1ha, dre-mir-96, fas, atp2b3a,
ambra1a, slc6a2, atxn2l, tlx3b, atxn1a, hspa5, bdnf, slc6a3, atxn7l1, atp2b3b, igf2b, mir499a, aptx
